Gene set: ATM
Species: Homo sapiens
Database: Harmonizome dataset MSigDB Cancer Gene Co-expression Modules
Description: ATM serine/threonine kinase. The protein encoded by this gene belongs to the PI3/PI4-kinase family. This protein is an important cell cycle checkpoint kinase that phosphorylates; thus, it functions as a regulator of a wide variety of downstream proteins, including tumor suppressor proteins p53 and BRCA1, checkpoint kinase CHK2, checkpoint proteins RAD17 and RAD9, and DNA repair protein NBS1. This protein and the closely related kinase ATR are thought to be master controllers of cell cycle checkpoint signaling pathways that are required for cell response to DNA damage and for genome stability. Mutations in this gene are associated with ataxia telangiectasia, an autosomal recessive disorder. [provided by RefSeq, Aug 2010] (NCBI Entrez Gene Database, 472)
Link: http://www.broadinstitute.org/gsea/msigdb/cards/GCM_ATM
Set type: co-expressed gene
Association: gene-gene associations by co-expression of genes across collections of microarray samples
Measurement: gene expression by microarray or RNA-seq

Genes (56):
AANAT, ACAP1, ADRB3, AQP2, ARHGAP45, ATM, BCAT2, BCL3, BTN3A1, BTN3A2, CASP8, CDK13, CLEC2D, DEF6, DENND2D, DRG2, DTX2P1-UPK3BP1-PMS2P11, DUSP2, GPER1, GPR171, GVINP1, GZMK, HECA, HSD17B3, HSF4,
HTT, ITK, KRT35, LAT, LDLRAP1, LTK, MICB, MPP2, MYBPC2, NEFL, NR1H2, OGT, PGGHG, PIK3IP1, PLK1, PPWD1, RABGGTA, RAPGEF6, RASGRP1, RASGRP2, RENBP, RNF125, SCNN1G, SFI1, SIRPB1,
SYNRG, TH, TMC6, TRAF3IP3, WAS, ZNF266
